Organism: Mus musculus (genes given as human orthologs)
Source: Harmonizome dataset MPO Gene-Phenotype Associations
Set type: phenotype
Association: gene-phenotype associations from phenotyping studies of knockout mice
Measurement: association by various assays depending on phenotype

Genes (12):
MYC PRKDC REV1 SASH3 RASSF5 FADS2 SGPL1 WAS EEF1A2 POLM TRAF2 FUS

Set: lymphoid hypoplasia
underdevelopment or reduced size, usually due to a reduced cell number, in lymphatic tissue (Mammalian Phenotype Ontology, MP_0002223)
Link: http://www.informatics.jax.org/searches/Phat.cgi?id=MP:0002223
